bile acid receptor activity (GO:0038181)
Homo sapiens, miEAA, GO Annotations indirect mature

microRNAs (3):
- hsa-miR-192-3p
- hsa-miR-335-5p
- hsa-miR-92a-3p
